NEDD8 conjugating enzyme activity
Rattus norvegicus, Gene Ontology annotations

Isoenergetic transfer of NEDD8 from one protein to another via the reaction X-NEDD8 + Y = Y-NEDD8 + X, where both the X-NEDD8 and Y-NEDD8 linkages are thioester bonds between the C-terminal amino acid of NEDD8 and a sulfhydryl side group of a cysteine residue.

Identifier: GO:0061654
Parent terms: is a NEDD8 transferase activity; is a ubiquitin-like protein conjugating enzyme activity
Aspect: molecular function
Evidence codes: IEA electronic annotation; ISO sequence orthology; ISS sequence or structural similarity

Genes annotated directly (3):
- Chmp2a (charged multivesicular body protein 2A): enables, IEA
- Ube2f (ubiquitin-conjugating enzyme E2F (putative)): enables, IEA; ISS; ISO
- Ube2m (ubiquitin-conjugating enzyme E2M): enables, IEA
